carbohydrate binding
Danio rerio, Gene Ontology annotations

Binding to a carbohydrate, which includes monosaccharides, oligosaccharides and polysaccharides as well as substances derived from monosaccharides by reduction of the carbonyl group (alditols), by oxidation of one or more hydroxy groups to afford the corresponding aldehydes, ketones, or carboxylic acids, or by replacement of one or more hydroxy group(s) by a hydrogen atom. Cyclitols are generally not regarded as carbohydrates.

Identifier: GO:0030246
Synonyms: sugar binding
Parent terms: is a binding
Child terms with annotated genes: polysaccharide binding (16); monosaccharide binding (27); oligosaccharide binding (6); calcium-dependent carbohydrate binding (1)
Aspect: molecular function
Evidence codes: IBA biological aspect of ancestor; IDA direct assay; IEA electronic annotation; ISS sequence or structural similarity

Genes annotated directly (4):
- gusb (glucuronidase, beta): enables, IBA
- itln1 (intelectin 1): enables, IDA PMID:29621532
- mag (myelin associated glycoprotein): enables, IDA PMID:15229193
- mlec (malectin): enables, IEA; ISS

Genes annotated directly: enables, IEA (198):
acana, acanb, adgrl1a, adgrl1b, adgrl2a, adgrl2b.1, adgrl3.1, asgr1c.1, asgr1c.2, atrn, atrnl1a, atrnl1b, bcan, cd248a, cd248b, cd302, cd93, cemip, clec11a, clec19a, clec3a, clec3ba, clec3bb, colec10, crybg1a,
crybg1b, crybg2, ddx41, dgcr2, emc7b, epm2a, eslec, eva1aa, eva1c, frem1a, gaa, gaa2, galnt1, galnt10, galnt11, galnt12, galnt13, galnt14, galnt16, galnt17, galnt18b, galnt2, galnt3, galnt7, galnt8a.1,
galnt8b.1, galnt8b.2, galnt9, galntl6, ganaba, ganabb, ganc, gckr, gfpt1, gpcpd1, hbl1, hbl2, jac1, jac2, jac3, jac4, layna, laynb, lectin, lgals3a, lgals3b, lgals8a, lgals8b, lgals9l3, lgals9l6,
lgalslb, lman1, lman2, ly75, man2a1, man2a2, man2b1, man2b2, man2c1, mbl2, mrc1a, mrc1b, mrc2, ncana, ncanb, nitr3r.1l, nomo, ntrnl2, ntrnl3, ntrnl4, pkd1a, pkd1b, pla2r1, pomgnt1, pstpip1b,
ptprbl, ptprq, sele, selp, si, si:busm1-169i8.11, si:cabz01068815.1, si:cabz01083838.1, si:ch1073-75o15.3, si:ch1073-75o15.4, si:ch211-125e6.13, si:ch211-125e6.14, si:ch211-12h2.8, si:ch211-133n4.7, si:ch211-145c1.1, si:ch211-154a22.8, si:ch211-160b11.4, si:ch211-161m3.7, si:ch211-170d8.8, si:ch211-214k5.2, si:ch211-214k5.3, si:ch211-225k7.2, si:ch211-225k7.3, si:ch211-225k7.4, si:ch211-225k7.5,
si:ch211-225k7.6, si:ch211-226h8.14, si:ch211-272h9.3, si:ch211-282j17.10, si:ch211-282j17.11, si:ch211-282j17.2, si:ch211-282j17.3, si:ch211-282j17.7, si:ch211-282j17.8, si:ch211-63p21.3, si:ch211-63p21.4, si:ch211-63p21.5, si:ch211-66i15.5, si:ch73-111e15.1, si:ch73-122g19.1, si:ch73-335d12.2, si:ch73-335m24.2, si:dkey-11o15.4, si:dkey-11o15.5, si:dkey-187i8.2, si:dkey-187j14.6, si:dkey-192d15.3, si:dkey-240e12.6, si:dkey-241l7.2, si:dkey-241l7.3,
si:dkey-241l7.4, si:dkey-241l7.5, si:dkey-241l7.6, si:dkey-245n4.2, si:dkey-26c10.5, si:dkey-28d5.10, si:dkey-28d5.11, si:dkey-28d5.12, si:dkey-28d5.13, si:dkey-28d5.15, si:dkey-28d5.3, si:dkey-28d5.8, si:dkey-81n2.1, si:dkey-81n2.2, si:dkey-83f18.10, si:dkey-83f18.11, si:dkey-83f18.2, si:dkey-83f18.3, si:dkey-83f18.4, si:dkey-83f18.5, si:dkey-83f18.7, si:dkey-83f18.9, si:dkey-88n24.6, si:dkey-88n24.7, si:dkey-88n24.8,
si:dkey-88n24.9, si:dkey-90l23.1, si:dkey-90l23.2, si:dkey-95h12.1, si:dkeyp-46h3.2, si:dkeyp-46h3.3, si:dkeyp-46h3.6, si:dkeyp-46h3.8, si:dkeyp-67f1.2, si:dkeyp-94g1.1, si:dkeyp-98a7.7, si:dkeyp-98a7.8, si:dkeyp-98a7.9, stbd1, thbd, vps13d, zgc:101783, zgc:152936, zgc:153499, zgc:162060, zgc:171781, zgc:172143, zmp:0000000937

Genes annotated directly: enables, IBA; IEA (10):
- asgr1a (asialoglycoprotein receptor 1a)
- asgrl1 (asialoglycoprotein receptor like 1)
- cd209 (CD209 molecule)
- dcsignlg (dcsign-like g)
- illr2 (immune-related, lectin-like receptor 2)
- illr3 (immune-related, lectin-like receptor 3)
- si:ch73-343l4.8 (si:ch73-343l4.8)
- si:dkey-9i23.4 (si:dkey-9i23.4)
- si:dkey-9i23.5 (si:dkey-9i23.5)
- vcana (versican a)

Genes annotated directly: enables, IEA; IBA (6):
grifin, lgals1l1, lgals2b, lgals4, lgalsla, si:ch211-10a23.2

Further genes annotated to more specific terms (40):
zgc:152670 egln3 pomk egln1b ppp1r3b enpp2l prg4b ppp1r3ca aep1 ogfod2 ppp1r3cb p4ha3 si:ch211-215k15.4 egln1a fuom hs6st3b vtnb p4ha1b si:ch73-359m17.2 ppp1r3da p4ha1a prg4a p3h1 ppp1r3g ogfod3
colec11 enpp2 gck ppp1r3c2a chid1 hkdc1 plod1a p3h2 ppp1r3db si:ch1073-376c22.1 egln2 p4htmb ogfod1 p4ha2 p3h3
